Phenotype: abnormal lens fiber morphology
Species: Rattus norvegicus
Database: Rat Genome Database, Mammalian Phenotype annotations
Description: any structural anomaly of the elongated cells of the crystalline lens of the eye
Identifier: MP:0002840
Synonyms: abnormal lens fibre morphology
Parent terms: is a abnormal lens morphology

Genes whose perturbation gives this phenotype (2):
- Gla (galactosidase, alpha): PMID:31253878
- Gja8 (gap junction protein, alpha 8): PMID:18470322
